GO term: positive regulation of triglyceride biosynthetic process
Species: Xenopus tropicalis
Database: Gene Ontology annotations
Description: Any process that increases the rate, frequency, or extent of triglyceride biosynthesis. Triglyceride biosynthesis is the collection of chemical reactions and pathways resulting in the formation of triglyceride, any triester of glycerol.
Identifier: GO:0010867
Synonyms: positive regulation of triacylglycerol biosynthetic process
Parent terms: is a regulation of triglyceride biosynthetic process; is a positive regulation of lipid biosynthetic process; is a positive regulation of triglyceride metabolic process
Regulates: positively regulates triglyceride biosynthetic process
Aspect: biological process
Evidence codes: ISS sequence or structural similarity

Genes annotated directly (2):
- cnep1r1 (CTD nuclear envelope phosphatase 1 regulatory subunit 1): acts upstream of or within, ISS
- ctdnep1 (CTD nuclear envelope phosphatase 1): acts upstream of or within, ISS
